Organism: Homo sapiens
Source: Harmonizome dataset DGIdb Drug Targets 2026
Set type: drug
Association: protein-drug associations by data aggregation and curation
Measurement: association by data aggregation

Genes (9):
- HRH2 (histamine receptor H2)
- HRH4 (histamine receptor H4)
- HRH3 (histamine receptor H3)
- HRH1 (histamine receptor H1)
- CYP2C9 (cytochrome P450 family 2 subfamily C member 9)
- CYP2C19 (cytochrome P450 family 2 subfamily C member 19)
- CYP1A2 (cytochrome P450 family 1 subfamily A member 2)
- CYP2D6 (cytochrome P450 family 2 subfamily D member 6 (gene/pseudogene))
- CYP3A4 (cytochrome P450 family 3 subfamily A member 4)

Gene set: CLOBENPROPIT
An imidothiocarbamic ester that consists of isothiourea bearing S-3-(imidazol-4-yl)propyl and N-4-chlorobenzyl substituents. An extremely potent histamine H3 antagonist/inverse agonist (pA2 = 9.93). Also displays partial agonist activity at H4 receptors; induces eosinophil shape change with an EC50 of 3 nM. (Chemical Entities of Biological Interest Ontology, CHEBI_64177)
Link: https://dgidb.org/results?searchType=drug&searchTerms=CLOBENPROPIT
